Organism: Homo sapiens
Source: Gene Ontology annotations
Aspect: biological process
Evidence codes: IEA electronic annotation

Genes annotated directly (2):
- ABAT (4-aminobutyrate aminotransferase): involved in, IEA
- PI3 (peptidase inhibitor 3): involved in, IEA

Further genes annotated to more specific terms (8):
AVPR1A, EDDM3A, KLK14, OXT, SEMG1, SERPINA5, TAC1, TACR1

GO term: copulation
The act of sexual union between male and female, involving the transfer of sperm.
Identifier: GO:0007620
Parent terms: is a mating behavior
Child terms with annotated genes: insemination (8)
